# PTENP1 (phosphatase and tensin homolog pseudogene 1)

Organism: Homo sapiens
Source: LncTarD

Positively regulated targets (6):
- ATG7 (autophagy related 7): Hepatocellular carcinoma, ceRNA(miR-17;miR-19b;miR-20a), cell autophagy(+); PMID 25617127, 24172333
- MTUS1 (microtubule associated scaffold protein 1): Cervical cancer, ceRNA(miR-19b), cell proliferation(-);cell invasion(-); PMID 32373949
- PHLPP1 (PH domain and leucine rich repeat protein phosphatase 1): Hepatocellular carcinoma, ceRNA(miR-17;miR-19b;miR-20a), PI3K/AKT signaling pathway(-); PMID 25617127, 24172333
- PTEN (phosphatase and tensin homolog): Breast cancer, ceRNA(miR-19b), cell migration(-);cell growth(-);tumorigenesis(-); Gastric cancer, ceRNA(miR-106b;miR-93), tumor-suppressive function(+);cell growth(-);apoptosis process(+); Prostate cancer, ceRNA(miR-21), tumor-suppressive function(+);PI3K/AKT signaling pathway(-);cell growth(-); Clear cell renal cell carcinoma, ceRNA(miR-21), tumor-suppressive function(+);PI3K/AKT signaling pathway(-);cell growth(-); Hepatocellular carcinoma, ceRNA(miR-17;miR-19b;miR-20a), PI3K/AKT signaling pathway(-);cell proliferation(-);cell migration(-);cell invasion(-);cell autophagy(+);apoptosis process(+); Breast cancer, ceRNA(miR-20a), cell proliferation(+);cell invasion(+);chemoresistance(+);PI3K/AKT signaling pathway(+); Cervical cancer, ceRNA(miR-106b), cancer progression(-);cell proliferation(-);epithelial to mesenchymal transition(-);apoptosis process(+); Urinary bladder cancer, ceRNA(miR-17), tumor growth(-);cancer progression(-); Malignant glioma, ceRNA(miR-10a-5p), cancer progression(-);cell growth(+); PMID 28731027, 28212532, 20577206, 24172333, 25249556, 25617127, 31196157, 31913710, 30285771, 31799671
- SQSTM1 (sequestosome 1): Hepatocellular carcinoma, ceRNA(miR-17;miR-19b;miR-20a), cell autophagy(+); PMID 25617127, 24172333
- ULK1 (unc-51 like autophagy activating kinase 1): Hepatocellular carcinoma, ceRNA(miR-17;miR-19b;miR-20a), cell autophagy(+); PMID 25617127, 24172333

Negatively regulated targets (4):
- TSC1 (TSC complex subunit 1): Multiple myeloma, ceRNA(miR-19b), cell proliferation(+); PMID 31338886
- Vimentin: Cervical cancer, cell proliferation(-); PMID 32373949
- N-cadherin: Cervical cancer, cell proliferation(-); PMID 32373949
- Cyclin D1: Cervical cancer, cell proliferation(-); PMID 32373949
